protein-disulfide reductase activity
Saccharomyces cerevisiae S288C, Gene Ontology annotations

Catalysis of the reaction: a protein with reduced sulfide groups = a protein with oxidized disulfide bonds.

Identifier: GO:0015035
Synonyms: peptide disulfide oxidoreductase activity; peptide disulphide oxidoreductase activity; protein disulfide oxidoreductase activity; protein disulfide-oxidoreductase activity; protein disulphide oxidoreductase activity
Parent terms: is a disulfide oxidoreductase activity; is a catalytic activity, acting on a protein
Child terms with annotated genes: flavin-dependent sulfhydryl oxidase activity (3); protein-disulfide reductase (glutathione) activity (3); protein-disulfide reductase [NAD(P)H] activity (2)
Aspect: molecular function
Evidence codes: IBA biological aspect of ancestor; IDA direct assay; IEA electronic annotation; IGI genetic interaction; IMP mutant phenotype; ISS sequence or structural similarity; TAS traceable author statement

Genes annotated directly (15):
- COA6 (Coa6p): enables, IGI with UniProtKB:Q5JTJ3 PMID:31851937
- DMO2 (Dmo2p): enables, IMP (part of chaperone-mediated protein complex assembly; occurs in mitochondrial inner membrane; has input TIM17) PMID:39753782
- ERO1 (ER oxidoreductin): enables, IEA; IBA
- EUG1 (protein disulfide isomerase EUG1): enables, IGI with PDI1 PMID:11157982; IDA PMID:16002399; IEA; ISS PMID:11157982
- MIA40 (Mia40p): enables, TAS; IEA; IBA
- MPD1 (protein disulfide isomerase MPD1): enables, IGI with PDI1 PMID:11157982; IDA PMID:16002399; IBA; ISS PMID:11157982
- MPD2 (protein disulfide isomerase MPD2): enables, IGI with PDI1 PMID:11157982; IDA PMID:16002399; ISS PMID:11157982
- OST3 (dolichyl-diphosphooligosaccharide--protein glycotransferase OST3): enables, IDA (has input GAS1) PMID:23416356
- OST6 (dolichyl-diphosphooligosaccharide--protein glycotransferase): enables, IDA (has input GAS1) PMID:23416356
- PDI1 (protein disulfide isomerase PDI1): enables, IDA PMID:16002399; IEA
- TRX1 (thioredoxin TRX1): enables, IEA; IBA
- TRX2 (thioredoxin TRX2): enables, IEA; IBA
- TRX3 (Trx3p): enables, IBA
- YBP1 (Ybp1p): enables, IDA (part of protein oxidation; has input HYR1; has input YAP1) PMID:28628095; IBA
- YBP2 (Ybp2p): enables, IBA

Further genes annotated to more specific terms (5):
EPS1, TRR1, TRR2, ERV1, ERV2
